Gene list: positive regulation of leukocyte mediated cytotoxicity
Species: Homo sapiens
Database: Harmonizome dataset GO Biological Process Annotations 2025
Description: Any process that activates or increases the frequency, rate or extent of leukocyte mediated cytotoxicity. (Gene Ontology, GO_0001912)
Link: http://amigo.geneontology.org/amigo/term/GO:0001912
Set type: biological process
Association: gene-biological process associations from curated gene annotations
Measurement: association by literature curation

Genes (52):
SPI1 XCL1 RASGRP1 IL21 HLA-DRB1 KLRC3 CD1D HLA-A TYROBP IL12RB1 STX7 KLRC2 KLRC1 HFE ULBP1 KLRC4 SLAMF6 CD1B HLA-E RAET1G HLA-G HLA-DRA RAET1E RAET1L CD1C
PVR IL12B AP1G1 LAMP1 HLA-F CYRIB HLA-B CADM1 IL23A IL23R CD1E NECTIN2 KLRK1 ULBP2 NANOS2 CD160 AZGP1 HLA-C FADD CRTAM KLRD1 STAP1 NCR3 CD226 IL12A
ULBP3 ITGAM
